GO term: negative regulation of hydrogen peroxide-induced neuron intrinsic apoptotic signaling pathway
Species: Homo sapiens
Database: Gene Ontology annotations
Description: Any process that stops, prevents or reduces the frequency, rate or extent of a hydrogen peroxide-induced neuron intrinsic apoptotic signaling pathway.
Identifier: GO:1903384
Synonyms: down regulation of H2O2-induced neuron intrinsic apoptotic signaling pathway; down regulation of neuron intrinsic apoptotic signaling pathway in response to H2O2; down regulation of neuron intrinsic apoptotic signaling pathway in response to hydrogen peroxide; down-regulation of H2O2-induced neuron intrinsic apoptotic signaling pathway; down-regulation of neuron intrinsic apoptotic signaling pathway in response to H2O2; down-regulation of neuron intrinsic apoptotic signaling pathway in response to hydrogen peroxide
Parent terms: is a negative regulation of oxidative stress-induced neuron intrinsic apoptotic signaling pathway; is a regulation of hydrogen peroxide-induced neuron intrinsic apoptotic signaling pathway; is a negative regulation of intrinsic apoptotic signaling pathway in response to hydrogen peroxide
Regulates: negatively regulates neuron intrinsic apoptotic signaling pathway in response to hydrogen peroxide
Aspect: biological process
Evidence codes: IDA direct assay; IEA electronic annotation; IGI genetic interaction; IMP mutant phenotype

Genes annotated directly (3):
- PARK7 (Parkinsonism associated deglycase): involved in, IGI with UniProtKB:Q99LX0 PMID:14652021; IEA
- PINK1 (PTEN induced kinase 1): involved in, IDA PMID:21177249; IMP PMID:23261939
- AKT1 (AKT serine/threonine kinase 1): involved in, IMP PMID:21177249
